regulation of protein modification process
Gallus gallus, Gene Ontology annotations

Any process that modulates the frequency, rate or extent of the covalent alteration of one or more amino acid residues within a protein.

Identifier: GO:0031399
Parent terms: is a regulation of protein metabolic process
Regulates: regulates protein modification process
Child terms with annotated genes: regulation of protein phosphorylation (21); negative regulation of protein modification process (48); positive regulation of protein modification process (67); regulation of protein deacetylation (1); regulation of post-translational protein modification (100); regulation of protein acetylation (1); regulation of protein lipidation (1)
Aspect: biological process
Evidence codes: IBA biological aspect of ancestor

Genes annotated directly (1):
- HHATL (hedgehog acyltransferase-like): involved in, IBA

Further genes annotated to more specific terms (122):
GN3L, HIF1A, RABL3, CAPN3, PAXIP1, SVBP, ARNT, THY1, LAPTM5, UBQLN1, FAM107A, C1orf106, PDCD4, PARK7, STRADA, OTUD4, DNAJB2, BMI1, SPRTN, CEP63, MAD2L2, JAK2, PTPN22, HDAC3, BIRC7,
OGT, PRICKLE1, TNFAIP3, ZC3H12A, EPHA7, RWDD3, CUL3, CEP78, UBE3A, PRKCE, DCUN1D2, PTK2, PINX1, IVNS1ABP, WNK1, TBC1D7, PEF1, AXIN1, KLHL40, SPOPL, DCUN1D5, ITCH, TANK, CHP1, SENP2,
P3H1, FZD4, FLCN, SPRY2, A0A8V0XYT9, BAG5, DNAJC3, UFL1, A0A8V0XAB0, DCUN1D1, SH3RF2, USP4, SDC4, FBXW7, MTA1, CRY1, KCTD10, ARNTL, PSMD10, BIRC8, FRY, AMER1, GLTSCR2, CTNNB1, FANCI,
TCF25, HDAC8, HSPB1, TGFB2, WFS1, FBXO33, MMP2, PIAS3, PINK1, PARK2, PRMT3, HSP90AB1, DCUN1D3, ARL2BP, COMMD1, PTPRJ, DNAJA1, MYCBP2, SPSB4, CRTAP, EGR1, N4BP1, NXN, PDCD6, GNL3,
BIRC2, HSPA5, UBA2, SQSTM1, STK11, FANCM, CDC42, CAV1, LRRK2, CDK5RAP3, MUL1, SLC9A3R1, MINAR1, MTBP, HSF2, BAG2, STUB1, PIAS4, TENM1, AIDA, TNIP1, RBX1
